Organism: Homo sapiens
Source: Gene Ontology annotations
Aspect: biological process
Evidence codes: IEA electronic annotation

Genes annotated directly (1):
- TERF2 (telomeric repeat binding factor 2): involved in, IEA

GO term: axonal transport of messenger ribonucleoprotein complex
The directed movement of a messenger ribonucleoprotein complex along microtubules in axons.
Identifier: GO:0099088
Synonyms: axonal transport of mRNA RNP complex
Parent terms: is a axonal transport
